# autophagy of peroxisome (GO:0030242)

Organism: Homo sapiens
Source: miEAA, GO Annotations indirect mature

microRNAs (85):
- hsa-miR-130a-3p
- hsa-miR-6807-5p
- hsa-miR-20b-5p
- hsa-miR-3190-3p
- hsa-miR-4731-3p
- hsa-miR-3689d
- hsa-miR-4465
- hsa-miR-6840-3p
- hsa-miR-26a-5p
- hsa-miR-192-5p
- hsa-miR-1282
- hsa-miR-3668
- hsa-miR-548f-5p
- hsa-miR-548aw
- hsa-miR-17-5p
- hsa-miR-4540
- hsa-miR-19b-3p
- hsa-miR-665
- hsa-miR-6838-3p
- hsa-miR-330-3p
- hsa-miR-6516-5p
- hsa-miR-98-5p
- hsa-miR-3148
- hsa-miR-6499-3p
- hsa-miR-193b-3p
- hsa-miR-1468-3p
- hsa-miR-3666
- hsa-miR-6851-5p
- hsa-miR-519d-3p
- hsa-miR-130b-3p
- hsa-miR-5011-5p
- hsa-miR-5583-3p
- hsa-miR-19a-3p
- hsa-miR-122-3p
- hsa-miR-20a-5p
- hsa-miR-1297
- hsa-miR-190a-3p
- hsa-miR-3942-5p
- hsa-miR-6134
- hsa-miR-4272
- hsa-miR-16-5p
- hsa-miR-659-3p
- hsa-miR-1277-5p
- hsa-miR-301b-3p
- hsa-miR-4671-3p
- hsa-miR-503-5p
- hsa-miR-545-3p
- hsa-miR-16-2-3p
- hsa-miR-375-3p
- hsa-miR-224-3p
- hsa-miR-26b-5p
- hsa-miR-8068
- hsa-miR-195-3p
- hsa-miR-301a-3p
- hsa-miR-6124
- hsa-miR-149-5p
- hsa-miR-133b
- hsa-miR-495-5p
- hsa-miR-29b-2-5p
- hsa-miR-454-3p
- hsa-miR-455-3p
- hsa-miR-5697
- hsa-miR-511-3p
- hsa-miR-1226-3p
- hsa-miR-4703-5p
- hsa-miR-106b-5p
- hsa-miR-4295
- hsa-miR-93-5p
- hsa-miR-5087
- hsa-miR-3978
- hsa-miR-21-5p
- hsa-miR-5707
- hsa-miR-4801
- hsa-miR-548g-5p
- hsa-miR-4699-5p
- hsa-miR-4709-3p
- hsa-miR-129-5p
- hsa-miR-5579-5p
- hsa-miR-6073
- hsa-miR-548aj-5p
- hsa-miR-142-3p
- hsa-miR-4635
- hsa-miR-548x-5p
- hsa-miR-223-5p
- hsa-miR-5010-3p
